enteroendocrine cell differentiation
Homo sapiens, Gene Ontology annotations

The process in which a relatively unspecialized cell acquires specialized structural and/or functional features of an enteroendocrine cell. Enteroendocrine cells are hormonally active epithelial cells in the gut that constitute the diffuse neuroendocrine system.

Identifier: GO:0035883
Parent terms: is a epithelial cell differentiation
Child terms with annotated genes: type B pancreatic cell differentiation (16); pancreatic A cell differentiation (4); pancreatic epsilon cell differentiation (1); intestinal enterochromaffin enteroendocrine cell differentiation (1); intestinal type G enteroendocrine cell differentiation (1); intestinal type I enteroendocrine cell differentiation (1); intestinal type L enteroendocrine cell differentiation (1); intestinal type N enteroendocrine cell differentiation (1); intestinal type D enteroendocrine cell differentiation (2)
Aspect: biological process
Evidence codes: IEA electronic annotation; IMP mutant phenotype; ISS sequence or structural similarity

Genes annotated directly (4):
- PERCC1 (proline and glutamate rich with coiled coil 1): involved in, ISS; IEA
- NEUROD1 (neuronal differentiation 1): involved in, ISS; IEA
- NEUROG3 (neurogenin 3): involved in, IMP PMID:21378176
- ARX (aristaless related homeobox): involved in, IEA

Further genes annotated to more specific terms (16):
BMP4, BMP5, BMP6, CDH2, CDK6, DLL1, INSM1, MIR541, MNX1, NKX6-1, PAX4, PAX6, PDPK1, PDX1, RFX3, RFX6
